Organism: Caenorhabditis elegans
Source: Alliance of Genome Resources disease annotations
Evidence codes: IEA electronic annotation

Associated genes (1):
- ngn-1 (Helix-loop-helix protein ngn-1): implicated via orthology, IEA based on NEUROG1 (Hsa)

Further genes annotated to more specific terms (54):
- abts-2 (Bicarbonate transporter-like transmembrane domain-containing protein)
- abts-3 (Bicarbonate transporter-like transmembrane domain-containing protein)
- alh-13 (Glutamate 5-kinase)
- ccpp-1 (Cytosolic carboxypeptidase 1)
- ced-9 (Apoptosis regulator ced-9)
- ceh-10 (Homeobox protein ceh-10)
- cki-2 (Cyclin-dependent kinase inhibitor domain-containing protein)
- ctl-1 (Catalase-2)
- ctl-2 (Peroxisomal catalase 1)
- ctl-3 (Catalase)
- cup-5 (Polycystin cation channel PKD1/PKD2 domain-containing protein)
- cyp-31A2 (CYtochrome P450 family)
- cyp-31A3 (CYtochrome P450 family)
- cyp-31A5 (CYtochrome P450 family)
- cyp-32A1 (Cytochrome P450)
- cyp-37A1 (CYtochrome P450 family)
- cyp-37B1 (Cytochrome P450)
- cyp-42A1 (Cytochrome P450 4V2)
- dbl-1 (Protein dbl-1)
- ddr-2 (Discoidin domain-containing receptor tyrosine kinase B)
- egl-44 (TEA domain-containing protein;Transcription enhancer factor-like protein egl-44)
- F26E4.7 (FAS1 domain-containing protein)
- F27C1.11 (Doublecortin domain-containing protein)
- F46F11.1 (Inositol hexakisphosphate and diphosphoinositol-pentakisphosphate kinase)
- grh-1 (GRHL1/CP2 C-terminal domain-containing protein;Grainyhead-like protein 1 homolog;Grh/CP2 DB domain-containing protein)
- gsnl-1 (Gelsolin-like protein 1)
- gst-10 (Glutathione S-transferase P 10;glutathione transferase)
- gst-23 (Glutathione S-transferase)
- hlh-2 (Helix-loop-helix protein hlh-2)
- ifc-1 (Intermediate filament protein ifc-1)
- ifc-2 (IF rod domain-containing protein;Intermediate Filament, C;Intermediate filament protein ifc-2)
- K03B8.6 (uncharacterized protein)
- let-756 (Protein let-756)
- lin-48 (Transcription factor ovo-like homolog lin-48)
- mec-12 (Detyrosinated tubulin alpha-3 chain)
- mec-6 (Mechanosensory abnormality protein 6)
- pat-2 (Integrin alpha pat-2)
- poml-2 (Arylesterase)
- poml-3 (SMP-30/Gluconolactonase/LRE-like region domain-containing protein)
- poml-4 (Arylesterase)
- prdx-3 (putative peroxiredoxin prdx-3)
- pxn-1 (Peroxidasin homolog pxn-1)
- pxn-2 (Peroxidasin homolog pxn-2)
- pycr-1 (Pyrroline-5-carboxylate reductase)
- rad-54.L (DNA repair and recombination protein RAD54-like)
- tol-1 (TIR domain-containing protein)
- unc-30 (Homeobox domain-containing protein;Homeobox protein unc-30)
- vab-3 (Paired box protein 6 homolog)
- ver-1 (Protein ver-1)
- ver-3 (Tyrosine-protein kinase receptor ver-3)
- ver-4 (Tyrosine-protein kinase receptor ver-4)
- zag-1 (Zinc finger E-box-binding homeobox protein zag-1)
- ZC250.2 (N-acetylgalactosaminide beta-1,3-galactosyltransferase)
- zmp-5 (Peptidase metallopeptidase domain-containing protein)

Disease: corneal disease
An eye disease that affects the cornea, which is the transparent surface of the eye that assists in light refraction.
Identifier: DOID:10124
Synonyms: corneal diseases
Parent terms: is a eye disease
Child terms with annotated genes: pterygium (12); sclerocornea (7); ring dermoid of cornea (1); keratoconus (9); corneal neovascularization (6); corneal dystrophy (25); keratitis (8); Corneal Opacity (6)
